Organism: Homo sapiens
Source: ChEA3 tissue library, ovary
Content: genes co-expressed with the factor in samples of this tissue

Co-expressed genes (300):
CICP14, ZBTB46, MZF1, VWA1, ULK1, SLC12A7, PKD1P1, NEURL2, AKAP17A, LRPAP1, PLXNA1, FAM53B, FURIN, PKD1P6, ABCD1, POR, IDUA, SH3TC1, EFEMP2, NOTCH1, RAB43, TSC2, COL6A2, MIB2, LRP3,
PFKL, GTPBP6, IRF2BPL, SNX21, CELSR1, EMC10, HDAC4, PGAP3, UNC5B, ATP13A1, RPTOR, GATD3, ARVCF, MGAT3, FOXK1, DGKQ, ADRA2C, KDM4B, RFX1, DENND4B, COL6A1, SCAP, ZSWIM4, CSKMT, CLDN3,
ALG12, INTS1, SPTBN2, WDR24, RBM38, RAI1, TRAPPC12, PLXNB1, CTDSP1, GPR146, CD276, AMDHD2, ZNF513, B4GALNT4, PHKA2, TTYH3, NPEPL1, PRPF40B, SLC38A10, PLXND1, ATN1, AHDC1, TBCD, VPS51, TNFRSF14,
ARHGEF17, PRDM15, RNPEPL1, ASPNAT, DTX2P1, PCNX3, ADAM8, EXD3, NCOR2, TNK2, BRD4, ZSCAN25, MEGF6, NISCH, VWF, RXRA, PPP1R37, LAMB2, BTBD2, MGRN1, PARP10, FGFRL1, ADAMTSL2, TMEM129, CTBP1,
DNAJC5, LAMA5, LRP5, SIX5, LLGL1, CRIPAK, HCFC1, WDR13, H6PD, SLC26A1, GAS1, ACVR1B, MYO9B, ESPN, NOXA1, CFAP410, ADGRL1, PACS2, KIAA2013, CROCC, DUOX1, IGSF8, GRAMD4, LRP1, RBBP8NL,
KCNT1, RP11-1212A22.1, PTPRU, PHRF1, FOXO3B, RUNX1, TPPP, INF2, SLC6A8, CLIP3, PIGQ, COL18A1, MED16, PCGF3, MICALL2, NACC2, LIMS2, KCNQ1, KMT2D, LFNG, CHFR, TNFRSF1A, AC127070.1, ENGASE, DGCR2,
PTCD1, DIP2A, PWWP2B, CTD-2192J16.24, WFS1, TCEA2, KCNJ12, TRRAP, TMEM94, FBLN2, FAAP100, PODNL1, ZNF316, SIK2, HELZ2, TNS2, PLXNB2, STAB1, VASH1, RIN3, NTN3, ELOA3P, JAG2, MXD4, SETD1B,
KLF13, SPOPL, VILL, ADGRA2, MXRA8, MOB2, ARFRP1, DIP2C-AS1, CCDC40, IL4I1, CDC42BPB, LCNL1, CTC1, TMEM175, SLC45A4, ABHD16B, PEX10, LRRC24, DOK7, DAB2IP, PHYKPL, WIZ, ABCA2, GAK, CDC5L,
TBC1D16, BANP, MAN2B2, VEGFB, ARHGEF10L, WDR6, TNRC18, WNK2, SEMA4C, RIPOR3, SPSB3, EHMT1, ABCC10, DOK2, NOTCH3, PGGHG, ISLR, TMEM86B, VASN, SLC35E2B, ARHGEF11, CEP170B, HERC2, H4C14, RBM14-RBM4,
SNED1, LDB1, FSCN2, PNMA8B, RHBDF1, ACACB, TSPEAR, BRD3, EXOC3, TMEM79, ZMIZ1, ATP9A, POFUT2, NCDN, OBSCN, SUSD2, EP400, HACL2, AP2A2, CIMAP1B, MLC1, ARHGEF40, PITPNM1, CNP, CASTOR2,
ERF, CSPG4P10, LCN12, CDC42EP4, SAMD10, TUBGCP2, YJU2B, PALD1, PKN1, ZIC1, MTCL2, UCK1, CCDC183, KDM5C, RUSF1, TNFRSF25, ZBTB45P1, GAS6, LZTR1, ADAMTS13, ZNF710, CXXC5, SCRN2, UNC93B1, FCGRT,
TSLIG3A, PGAP6, XXCOS-LUCA11.5, PLEKHF1, FZD10, FOXJ1, AKT1, TET3, RIPK4, SLC4A3, TSPAN32, PLCH2, GAA, GRIK5, IGF2, EPS8L1, SNX18, ANKRD20A11P, FBXL14, PTPN23, INPP5E, MAMDC4, KREMEN1, AGRN, DMWD

Transcription factor: ZBED1 (zinc finger BED-type containing 1)
